# dopamine beta-hydroxylase deficiency

Organism: Xenopus laevis
Source: Alliance of Genome Resources disease annotations
Evidence codes: IEA electronic annotation

An inherited metabolic disorder characterized by decreased beta-hydroxylation of dopamine in nerves resulting in impaired autonomic noradrenergic neurotransmission and clinical features including severely decreased norepinephrine levels, orthostatic hypotension, ptosis, nasal stuffiness, and delayed eye opening that has material basis in autosomal recessive inheritance of homozygous or compound heterozygous mutation in the dopamine beta-hydroxylase gene (DBH) on chromosome 9q34.

Associated genes (4):
- dbh.L (dopamine beta-hydroxylase (dopamine beta-monooxygenase) L homeolog): implicated via orthology, IEA based on DBH (Hsa)
- dbh.S (dopamine beta-hydroxylase (dopamine beta-monooxygenase) S homeolog): implicated via orthology, IEA based on DBH (Hsa)
- hspa5.L (heat shock protein family A (Hsp70) member 5 L homeolog): implicated via orthology, IEA based on HSPA5 (Hsa)
- hspa5.S (heat shock protein family A (Hsp70) member 5 S homeolog): implicated via orthology, IEA based on HSPA5 (Hsa)

Identifier: DOID:0090145
Synonyms: congenital dopamine beta hydroxylase deficiency; dopamine b-hydroxylase; noradrenaline deficiency; norepinephrine deficiency; orthostatic hypotension 1; ORTHYP1
Parent terms: is a inherited metabolic disorder; is a Orthostatic Hypotension
